# clemastine

Organism: Homo sapiens
Source: DSigDB
Evidence: PubChem bioassay activity

Targets (6):
- TP53 (tumor protein p53): Potency 12.5893 uM
- THPO (thrombopoietin): Potency 10.0 uM
- CYP2D6 (cytochrome P450 family 2 subfamily D member 6 (gene/pseudogene)): Potency 0.7943 uM; Potency 2.5119 uM
- CYP3A4 (cytochrome P450 family 3 subfamily A member 4): Potency 2.5119 uM; Potency 10.0 uM
- CYP2C19 (cytochrome P450 family 2 subfamily C member 19): Potency 6.3096 uM; Potency 15.8489 uM
- TDP1 (tyrosyl-DNA phosphodiesterase 1): Potency 21.136 uM; Potency 26.6086 uM
